Organism: Homo sapiens
Source: Harmonizome dataset Klijn et al., Nat. Biotechnol., 2015 Cell Line Gene Expression Profiles
Set type: cell line
Association: gene-cell line associations by differential expression of gene across cell lines
Measurement: gene expression by RNA-seq

High expression (1043):
MRPS5, PDHB, CIAO1, PERM1, SLC5A4, BCAN, CHCHD10, RTCB, PRPF40B, NUDT16, SF3A1, HMGXB3, STARD7, TIGD6, ATP7A, BAG6, LOC100505564, HNRNPAB, TMEM33, NCKAP5L, THEM4, FAHD2A, PSMB4, COPA, TMBIM6,
PPARGC1B, MBD6, CHCHD6, FBXO7, MCRS1, RHOQ, DNM1L, TMEM127, PEX19, AFG3L2, NAV2, SNRNP200, ASCC2, DRG1, TPCN2, NCAPH, NUP107, ACSBG1, KIF17, ZXDC, DDT, DDTL, SLC2A11, IRAK4, MAFF,
FGD4, DEPDC5, TMEM117, OTUD7B, AP1S2, ELMO2, SLC35E3, MCF2L, GAPDHS, PLA2G6, TKTL1, TFIP11, RIPK1, RAP1B, AZIN2, DCTN2, SAP25, SMARCD1, SPNS1, FAM167B, PRELID1, AMDHD2, MARS1, PIP4K2C, GDPD5,
GBA2, QDPR, NOL12, ZNF514, TM4SF19-DYNLT2B, THOC5, SLU7, MITF, TM4SF19, MTMR9LP, FMNL3, MDM2, ABCD1, IL17D, OS9, NHP2, MGAT1, RHBDD3, ZNF2, PHACTR1, LOC100130357, DYRK2, CYCS, MYSM1, NDUFAF5,
CERK, AP1B1, USP4, LRRN4CL, PES1, AP5S1, SASH1, ACP5, MDH1, AGAP2-AS1, TBC1D10A, WDR81, RNF185, METTL1, DEXI, USP35, GGA1, NPHP3-AS1, RENBP, CLCN7, TWF1, WDR46, RALY, MIMS2, MIMS1,
IFT172, SLC23A2, MXD3, ECM1, SLC26A4, FAM186B, ATP6V0C, CITED1, IL11RA, PRR7, MIEF1, CERS5, AGPAT1, VEGFB, PDE6D, GLMP, AP5Z1, ARHGEF2, CCT2, SNTA1, GSN, ARHGEF25, CDK4, PLCG1, MTFP1,
CDC16, LMF1, ZDHHC24, EIF3D, PUS7L, CSNK2B, ARHGEF11, GXYLT1, ZFPL1, EEF1AKMT3, PYGB, GBA1, HS1BP3, IGSF8, TNFRSF14, CCDC136, GALT, ATOX1, TROAP, TRPV2, SLC49A4, BCAS3, COL11A2, PARVA, ATP5MC3,
CCDC157, TFPT, ANKRD54, LOC100510710, SF3B4, GAS6-AS1, TRIM62, RACGAP1, NDUFS3, FLYWCH1, HLA-G, AARS2, MYO9B, GBA1LP, GABBR1, CTSA, PSMA7, TOM1, FAM193B, DSTYK, CAPN3, HSD17B14, EGFL8, SLC41A3, CANX,
UQCR10, PABPC1L, SIRPA, ZC3H13, GUF1, LPIN3, LRPAP1, IFFO1, PICK1, MSTO1, CLPB, UMPS, RTF2, ATG2A, PTTG1, TSPAN10, SLC5A6, COL9A3, AMBRA1, GZF1, RELT, FASTKD4, NES, APBB1, POLR3C,
GDF1, PPT2-EGFL8, METRN, PNPLA3, VPS16, SAXO6, KLHL29, UBL3, IL12RB2, LINC00265, MCUR1, SMIM29, NBPF15, SMARCB1, TDRD7, RGS12, RNF144A, NUBP1, LOC202181, SAMM50, SLC18B1, SCARF2, PFKFB4, HAGHL, SLC35B2,
ARSA, PI4KB, MYO10, ZSCAN20, IDH3B, TSPAN31, NCDN, MFSD12, TSFM, GNL1, HADHB, MIR658, MTCH2, COX14, HPS5, GUCD1, HMG20B, BBS5, KCNAB1, NELFE, RAB5C, FAXDC2, STK10, ZBTB9, DUSP10,
SDHC, ALDOA, CEMP1, BEST1, MIF, MIF-AS1, MICAL1, NSG1, TOMM22, DDX41, MIR647, UBAP2L, POLR2F, TUBB4A, FCMR, CTSZ, S100A1, DCTN4, SEC14L1P1, PPP1R3F, GTF2H1, SLC26A2, AP5B1, ZNF335, MECP2,
PSAP, DNPEP, GM2A, TBC1D7, NDUFB10, LARP1, LDLRAD3, MIR1914, SIMC1, MAP3K11, FABP3, HPS4, ATG4D, PMEL, METTL9, SSU72, ADARB1, STARD7-AS1, MRPL21, SKIC2, FAHD2CP, TARS2, NR4A3, ARMH4, GYG2,
ADRM1, PFKM, SRRD, CTSF, MSTO2P, GPS2, RGS20, TGFBR1, BAIAP2L2, FKBP1A, NIT1, HIGD2A, GPNMB, TEKTIP1, SNX8, PFKFB2, TMEM234, FASTKD2, STX7, LMAN2, PPP1R11, WDFY1, SLX9, GRHPR, SPON2,
SLC7A8, AFAP1L1, SLC9A3, GAL3ST4, BFAR, SHANK3, SCAMP3, ARMC9, GAB2, APOLD1, SNX32, TSR3, LINC00310, CDK2, IGHMBP2, LOC100288152, RNF121, MAD2L1BP, NDUFAF3, SNRPC, ITPA, RAB7A, ABCF1, PKMYT1, GUSBP11,
SYNGR1, ACCS, TRAF1, SPSB1, COLEC11, CHPF, SLC27A1, DACT3, TAMALIN, PACSIN2, GTPBP1, CROCC, TANGO2, TIMM50, RRBP1, CC2D1B, GPANK1, TXLNA, DHX16, ARAP1, PTPRA, DTNBP1, HLA-F-AS1, BRMS1, COXFA4,
KCNAB2, RPAP3, ABCC10, NUDT22, PPT2, MTFR1L, ATOSB, B4GALT7, GDF15, LIMK2, SETDB2, OSBPL9, TRIM27, LCMT1, NAA10, TTYH2, UBAP1L, CAND1, RHOT2, TRAK2, RUSF1, PSMD4, RXRB, TBC1D16, PRKAG1,
CRIPT, SBF1, CFAP61, FLOT1, SDCBP, FOXRED2, PPHLN1, NCK2, LMF2, NACAD, SELENON, CHTF18, MPZ, FAM86C1P, COX8A, SLC35F6, FAR2, NFYA, NEU3, LGALS3, GPAA1, PLXNA1, LRGUK, METTL22, CLTA,
NDUFS2, FNIP2, PRADC1, C22orf15, RNMT, CERS1, ZNRD2, CEP131, TBC1D9B, G3BP1, EIF3I, INPPL1, OSTM1, MIR616, LAMTOR1, NAGPA, TFAP2A, COX7B, POMGNT1, BICD2, ETV3, TRIM41, NAB2, SMPD1, SLC25A11,
OPHN1, COX5B, MLANA, C21orf91, GPR3, YAF2, NDUFA8, MT-CO1, VGF, TYMSOS, SLC7A5P1, MAD1L1, HDAC4, SUPT7L, ZNF70, FBXO38, KIF3C, KPNA1, TRIM38, UBE2Q1, RAB3IL1, COMMD9, CPM, SNAPC2, PEX16,
LDB3, TMPRSS5, MAML1, DNLZ, KCTD21, ABCG5, PITPNB, RAB38, MRPL37, NINL, PRR14L, AEBP1, RASA3, DHX35, CABIN1, CHADL, TSPAN17, SIGMAR1, ARAP1-AS2, FKBP11, CHD6, BTBD3, SAP30L, KCTD21-AS1, HRAS,
ANKS1A, TMEM120A, CATSPER1, SLC25A44, APOE, SYNM, ZC3H7A, NOL7, LMBR1L, CMTR1, TOMM40L, TMEM201, TMED9, OTUD3, ARF3, SLC24A5, PIP4P2, SCYL1, CA14, MAPK9, SPRING1, FKBP1A-SDCBP2, NAGLU, TMEM53, MTMR3,
LOC100130157, GPRIN1, C11orf24, GMPR, SS18L1, DCTN1, GPM6B, GTPBP2, GAREM2, PRR7-AS1, FARP2, TNS1, PLEKHH1, NARS2, ACO2, KLF9, MED9, NFYC, RNF14, RAB24, HSPBAP1, DPH3P1, CYC1, PIKFYVE, MRPL28,
NDUFB6, SH3BP1, MRPS18A, SLC67A1-AS, ZNF689, SLC36A1, MRPL24, ZMAT5, ANO7, FRS2, NQO2, SLC5A2, KREMEN1, PCNX3, NEMP1, CTTN, SLC25A4, PIM3, AGAP2, LOC100506606, TAF10, TDRD3, SEPTIN4, RNF130, FASTKD1,
LOC143666, CNOT2, IPO13, KIAA1191, MIA-RAB4B, FAM89A, UFC1, NFATC2, SNX30, INTS3, ILRUN, FAM184B, VAT1, HDAC10, CABLES1, CCHCR1, ERI3, HSPA2, IMPDH2, PQBP1, LOC646471, GPR155, GAK, XPO4, NDUFC2,
SLC2A13, ZNF641, MALSU1, SIPA1, CUL9, WDR91, ACER3, FIBP, ZNF768, IDH3G, MNT, PIGM, PRKAR1B, CLEC16A, NOP56, TXN2, LOC652276, ANXA5, MPHOSPH8, TYMS, MAGED2, INPP5F, SLC30A9, RPS6KA2, TMEM8B,
ASAH1, CHCHD3, LAMTOR2, HJURP, MRPL9, RPS6KA5, NPHP3, LOC728715, ZFYVE16, LAMP2, GPR137B, UPP1, CILK1, FAHD2B, SLC25A5, MKKS, DCTN3, SLC27A3, MC1R, MBP, BOLA3, ESRRA, E2F3, SERPINI1, CDK5R1,
HABP4, TREX2, PGAP6, NDUFV1, PPFIA1, DCAF4L1, PTPDC1, SMIM13, TRPT1, TVP23A, MRNIP, CCNG1, SNORD96A, SDC3, UBALD1, PLOD3, MBOAT1, MGRN1, EMSY, MTCH1, KAT14, RPP21, ZNF684, CCS, ZNF513,
FAH, CD63, TMCC2, GGA2, DCAF8, INPP4B, ZYG11B, GSTO1, CPEB2, TXNRD3, ZBTB24, TPM3, TIMM10B, MPV17L2, RBM19, DDIT3, NTAN1, HTT, BYSL, FMN1, MARF1, ATP6V1B2, BTN2A1, ARID5A, DLEU2L,
SLC4A3, XRN2, VPS41, ZNF343, ROBO1, MRPL2, BACE2, WASH2P, TRIM3, GON4L, PKD1L1, TUFM, COPS8, B3GLCT, TMEM240, GFOD3P, SLC1A4, TCFL5, CCDC14, ZNF687, SNRPB2, MYLK3, TRIM39-RPP21, CADM4, ARHGEF39,
PPP6R2, WWTR1, SMG5, VPS53, SNX17, SNORD55, MYH10, SPTBN1, VPS52, C6orf47, BIN3, PC, TMEM198, TMEM86A, EWSR1, BTBD9, ATP6AP2, SLC67A1, CHEK2, ALG8, CYP2U1, C5orf22, EXOC2, TTLL4, ZMAT3,
CEMIP2, SV2A, RAB27A, SAAL1, ZNF106, LOC100506472, YIPF1, DENND4B, CTSK, SSH1, FAM219A, MTX1, RNF20, AMOT, NICOL1, TSC2, LOC100507547, DCTN5, MAP1S, PPIEL, IFI16, MRPL35, ZBED8, RAI1, LAP3,
TPRA1, INO80E, SDHB, TP53RK, ADSL, TRIB2, PPP2R5D, TPP1, USF2, ATRN, GSS, EXOSC3, DUSP4, ENTPD6, PTDSS2, VPS33B, NDUFC2-KCTD14, GPR153, DBNL, SLC39A1, ITGA9, FGD1, PMF1, DYNLRB1, NFKBIL1,
TRAF6, USP27X, DAXX, CRELD2, RNF40, VANGL2, PRNP, MRPS15, IL6R, GCAT, JARID2, SFI1, UVRAG, FLYWCH2, BCKDK, TFAP2E, IRS2, LYST, CORO7-PAM16, PRKCD, RNF115, ATP6V0B, LIPT2, EHMT2, DUSP18,
RCBTB2, RPP40, CAMK2A, RAP1GAP, FCER1G, ATP11A, ST3GAL4, STXBP1, YARS2, CTNNBL1, ETV5, CDS2, CLUH, SCNM1, SH3PXD2B, PEPD, DUSP2, ADCY9, ZCCHC17, GPR137, GEMIN5, PEMT, PARP9, NPHP4, VPS45,
UAP1L1, GRK3, DNAAF9, UCKL1, ATP6V1C1, MARCKSL1, TNRC6B, KAZN, BCL9, NAXE, UBB, MIR762, KCTD13, NEURL4, SPRY2, MAP3K6, ITPKB, ALG6, TRIM2, RNF6, TRAF3IP2, PRPF6, EIF4ENIF1, TNFAIP8L2-SCNM1, CRTC2,
AEN, FLAD1, TCOF1, C2, MELTF-AS1, LAT, LOXL3, MTX2, PIGT, MELTF, PDXDC1, WDPCP, HACL2, CRYL1, CDIPT, MYO5A, MRPS30, MREG, NDUFAB1, PINX1, STK11IP, PKLR, FKBP2, TPPP, KRABD3,
NDUFS6, RABEP2, CCDC22, HMGXB4, BECN1, TUBGCP6, GREB1, WHRN, NDUFV2, GALM, ZC3H12C, CYP27A1, PFDN6, SWAP70, MIR3911, FKBPL, MIR1182, TMEM177, NDUFB2, SLCO4A1-AS1, DXO, SNED1, HECTD3, MT-CO2, STARD13,
SNX9, KLHL35, R3HDM2, GRN, KANSL3, PDXP, RRAGD, TMEM164, LONRF1, ZNF205, DLL3, PDHA1, ZNF622, PDE4DIP, PRR5, ELOB, EPM2A, TAB1, TRPV4, ZNF704, CDK20, SQSTM1, MRS2, CEACAM1, PAM16,
TRPC4AP, MAPK7, RNF8, TELO2, SNRPD3, NNT, KIF16B, UROD, ANKRD44, FARP1, MECR, OAZ3, SERPINE2, DGKZ, C1orf21, DGKQ, RBAK, HLA-DMA, SF3A3, LRP5L, GDF11, RRAGC, SLC13A3, MACROD1, TJAP1,
HEXA-AS1, NCAPH2, RAB17, HMOX2, DAB2, PARD6G, GNPDA1, TCN2, ATP5PF, GPAT4, CLCN5, LINC00342, LOC391322, MPC1, EEF2K, KCTD17, KIF24, MIR4647, NAPG, KMT2D, DVL2, SART1, NHSL1, TP53I13, FRMD8,
SLC25A5-AS1, PTAR1, KBTBD4, PRCC, MOSPD3, NMNAT1, NR4A1, NDUFB7, MICU2, BRPF3, FRG1BP, MKNK1, GPC2, SLMO2-ATP5E, C21orf91-OT1, ITM2C, LINC00847, NNT-AS1

Low expression (550):
GPBP1, MTREX, DCAF6, GDAP2, RAB33B, GRB2, SUMO2, MIER3, LOC100288846, MAN1A2, FNDC8, XKR8, RGMB-AS1, SLC18A2, NFYB, SEC22B, FLVCR1-DT, CHORDC1, MTHFD2L, DENND4C, KYAT3, CXCR5, CCAR1, B3GNT9, EXOSC6,
LOC100289361, STPG4, JPT1, LOC400590, TLK2, DHFR2, MED13, VEZT, ANKRD13C, LOC100293044, AKTIP, RANBP6, OTUD4, TOLLIP-DT, GTF2H3, METTL2A, CRELD1, HNRNPD, USP3, NUP85, RTBDN, CRACR2B, LARP1B, SCAMP1, SAP30BP,
MTRFR, USP3-AS1, CDC42SE2, ASCC1, SPARCL1, SCAMP1-AS1, SMURF2, DHX29, KIAA0319, COX7A1, MIF4GD, KIAA0825, TRIAP1, MAPKAPK5-AS1, ARL6IP6, H3-5, C11orf71, TATDN1, SOAT2, RFFL, LGALS8, TGM1, SMNDC1, RSBN1, LYG2,
S100A5, EIF3J-DT, VWA5B2, KDM4C, LTA4H, RPL13AP20, MAFG-AS1, ZNF84, TRAPPC13, MAPKAPK5, LOC100130746, CFAP70, EMC9, TBCK, SETD9, TEN1, SUDS3, LGALS8-AS1, PROB1, USP15, GABPB1-IT1, LEO1, LINC01023, LOC440434, PELO,
CSNK1G1, TRIM8, H3C2, SPAG17, ARRDC3-AS1, TEN1-CDK3, PCBP2, PTGES3, LOC100272217, EIF4A3, LOC100287042, SLC71A1, NOL11, SLC38A9, KIAA1143, PHKB, PHAF1, CAAP1, DDX42, SNORA14B, ABHD18, CEP290, PXMP2, UBC, AQR,
NME7, SYMPK, MIA2, CAMKK2, TRIM69, IL11, PPP1R15B, SYNGR2, SCARNA2, BRD10, SCCPDH, TOR3A, CTDSPL2, MOCS2, LRRC37A6P, SLC7A11-AS1, IL15, NUP37, NFATC3, TMOD3, JMJD1C-AS1, MAP3K4, LOC100130856, OVOL3, CCDC7,
PLPP1, ZNF510, ARMC7, WARS2, RSPRY1, NKAPP1, PCNP, CDKL3, ARID4B, PSMD12, LOC124685, IQCN, ZCCHC8, SLC35A3, ADAM17, WDR3, LOC729088, TOB2, CCNY, BCL2L15, BBS10, KMT5A, AMHR2, PRPF40A, DDC,
KCTD2, PCBD2, CFAP68, LOC100287015, WDR45B, SLC10A7, RAD51L3-RFFL, HNF1A, SNORA29, XTBD1, HAS3, MIR3064, PPA1, NFXL1, H3-3B, CYTH1, ENDOV, PSEN1, TRAPPC6B, BEND3P3, DNAAF2, LOC100630918, TBK1, IFT20, LOC643072,
SERINC4, OCLN, EXOC6, H3-3A, FOXK2, AHCTF1, HINT1, AFG2B, MED17, PLAA, THAP1, GABPB1-AS1, DRC8, TRIM45, MCUB, GCGR, NEK9, IFT74, EPRS1, LOC257396, NEDD1, GLS2, GABPB1, MCU, CDK7,
BLTP3B, ZNF770, ARRDC3, GEMIN2, PNRC2, WNT2B, EEF1AKMT2, PRRT3, MAPK6, CMA1, UCN, PGAM5, UAP1, TMEM116, TNFSF13, LOC646021, TIMELESS, SRSF9, POC1B, CCDC163, METAP2, GATC, TMEM25, ATF6, HSPA14,
SLC7A11, SP1, NPR3, SELENOF, NOTUM, FLJ32255, RPS6KB1, IFIT1, PPP2CA, LOC100288842, SPOCK2, FLNB-AS1, HDIP1, LRRC61, MRPS27, FPGT-TNNI3K, TDG, C9orf152, SETD2, PSIP1, SLC12A6, CAMK2G, ERCC8, ANAPC10, SNORD98,
UBA6, TBC1D12, CWC27, POFUT3, H2AC11, LRRC40, SULT1A1, LOC732360, KIF20B, PGD, LEMD3, C16orf46, SLC39A9, SIAH2, DPH5, TCAIM, INTS2, TCTN2, TMEM123, TLDC2, C1orf52, OASL, ADK, SLC15A3, FGD5-AS1,
CAPZA1, TBC1D3, UPK2, COPZ1, TNK1, TNFAIP8, HIGD1B, NUDT21, TMSB4X, CA9, NPEPPS, MIR3198-2, SPATA24, VCF1, LOC100132272, ATXN7L3B, PRG4, HSPA4L, ZNF740, ACE, PEX6, NFATC4, SDHAF1, GPR68, MAN1B1-DT,
LOC730081, RSRC2, CD58, GGPS1, XPOT, LCOR, SNHG10, IFT46, H1-4, JUND, OVGP1, ADCY10, TSTD3P, ETFRF1, SARNP, TM7SF2, SNAPC3, NUMB, CDK3, NDUFS4, SETD5, CLSTN3, ETV7, CEBPG, PARD6A,
QTGAL, NRAV, PMS1, CEP89, ZNF620, TMA16, SASS6, BRD7, ZNF664, ZNF664-FAM101A, UBE2V2, ACAP1, SCYL2, CCNB2, CCDC18, RPS6, MMRN2, TMCC1, PNLDC1, MICU1, GOLM2, CUTC, BRK1, NSUN6, CDC23, MIR4453HG,
ALX3, CATSPER3, WTAP, FUT8-AS1, SYT12, INO80, UBE3B, PRIM1, BSX, PSMC5, ANXA7, CSNK1G3, TAB2, NT5C2, ALYREF, MNAT1, RNF34, PPIL4, EID2, ELAPOR1, METTL25, NAE1, TCF3, PRPF38B, USP10,
WDR36, C12orf57, LAMB2P1, TLK1, FOCAD, RSPH3, DENND1A, CCER2, LOC728752, MRPL54, PRKCI, CASP6, RAB35, TAF1A, ECPAS, LOC100506114, KMO, PBLD, GNAI3, MAGEF1, KLHDC4, FAM227B, PGRMC2, MGAT2, NSUN3,
ITFG1, PPP2R5E, TXNDC15, UBXN4, EIF1B-AS1, LINC00324, KMT2E-AS1, ST7-OT4, PAX8, RAD17, ILF3-DT, COG8, NCKAP1L, ZRANB3, ZBTB11, SNORA50C, SRP19, SYCE1L, ZNF302, MPHOSPH10, NAA25, TNS4, TERF2, AGL, GDPD3,
DIMT1, JMJD1C, MED21, CD14, SNX6, STX18-AS1, LINC01140, SULT1A2, OXLD1, FLJ37201, CCDC47, LOC100506518, KIAA1958, GUCY2C, SLC25A19, PAWR, POLG2, KRT7, PRPSAP1, HNRNPC, TUBD1, VCPKMT, MFAP1, ICE2, SLC60A1,
HCG27, PALS1, LPCAT4, B3GALNT2, SLC6A9, TMEM170A, DDHD2, PPP1R12A, ZNF609, ANO8, SMAD5-AS1, SEC14L1, FNTA, C12orf60, EIF4E, TBC1D23, DUS2, ERV3-1, ARPP19, RASA1, MAPK8, ANAPC7, CCDC125, CGAS, ATF1,
NDST2, TMEM183BP, ZEB1-AS1, DR1, SNORD36B, SBNO1, PRR34-AS1, GAN, H4C16, CCDC59, PSPN, INPP5J, TLCD3B, VPS29, ARPC3, PTPN7, FLNB, RPL5, MIR3661, HAUS6, TANK, SLC12A2-DT, GINM1, SLMAP, GPRASP3,
CBX5, RHOV, EZR, BAG5, LEAP2, ZNF524, WAC, UCK2, REXO4, VHL, RPL24, DENR, BMAL2, EIF3J, ANKRA2, SGMS1, LOC646999, CASP7, ZNF561-AS1, DTWD1, MFSD8, CNOT1, SRP68, HSH2D

Gene list: HMY-1
cell line derived from skin (Klijn et al., Nat. Biotechnol., 2015)
